# nodule

Organism: Homo sapiens
Source: Harmonizome dataset GeneRIF Biological Term Annotations
Set type: biological term
Association: gene-biological term associations from literature-supported statements describing functions of genes
Measurement: association by literature curation

Gall-like structures on the roots of legumes that contain symbiotic nitrogen-fixing bacteria. (BRENDA Tissue and Enzyme Source Ontology, BTO_0001190)

Genes (27):
AKT1 APOA1 B2M BCL2 BRAF CCN3 CD274 CDH11 CLU DDIT3 EDN1 ENO2 ESR1 FAH HRAS KRAS LYVE1 MYC NCOA4 NRAS PTCH1 RET SLC5A5 SNX2 TGFBI
TNXB VEGFA
